# PMC6787028-41467 2019 12518 MOESM10 ESM.xlsx-Erythroid Gene Sets-BFU-CFU UP

Organism: Homo sapiens
Source: Enrichr library Rummagene signatures
Set type: gene sets mined from supplementary tables of open-access papers
Resource: https://rummagene.com/

Labelled up (163):
A4GALT, ABCB10, ACADM, ACO2, ACP5, ADAM10, ADD2, AHSP, ALAD, ALAS2, APOBEC3B, APOBEC3D, APOBEC3F, APOBEC3G, APOBEC3H, APOE, ATP13A3, ATP7B, B3GALNT1, BAG2, CA2, CAST, CAT, CCDC71, CCNI,
CD36, CDH1, CDK8, CLEC10A, CNKSR3, COG8, CORO1B, CRK, CTSH, CTSL, CTSV, CXXC5, DAG1, DCK, DDX21, DES, DNAJA4, DNAJC6, DPH1, DYRK3, EIF2B2, ELF1, ELOVL5, EPB41, EPB42,
EPCAM, EPHB4, EPSTI1, ERMAP, ESCO2, FAM178B, FECH, FEM1B, FLOT2, FUBP3, GALE, GCLM, GET3, GLB1, GMCL1, GMCL2, GNAQ, GTF2H3, HBB, HBD, HBE1, HBG1, HBG2, HECTD1, HMMR,
HSD3B7, ID2, IPO11, IPO4, IRF6, ITGA4, ITGB1, KAT5, KCTD20, KLF3, LBH, LDB1, LDLRAD3, LEPR, LGALS3, LMNA, LRBA, LRRC40, LUC7L2, LYPLA1, LYZ, MELK, MGAT3, MIPEP, MORC3,
MTHFR, NCS1, NDEL1, NFE2L2, NID1, NMU, NR1H2, NUP153, NUP155, OAT, PBK, PDCD10, PDZD8, PHF6, PIP4P1, PIP5K1B, PKLR, PLEKHF2, PLEKHM2, PPOX, PPP4R2, PRDX2, RAD21, RBBP4, RBL2,
RCN2, RFESD, RHAG, RHOBTB3, RILP, RPL7L1, RSPRY1, S100A8, S100A9, SAMHD1, SCPEP1, SCYL2, SDC4, SERPINF1, SIRT2, SKIC3, SMG8, SMIM1, SPDL1, SPTA1, SRI, STT3B, TBCE, TFB2M, TFR2,
TFRC, TGM2, TMBIM1, TRAK2, TSPAN13, TUBB2A, UBXN10, UHMK1, WASHC5, XK, XRN2, ZBTB35, ZW10

Study: PMC6787028
